# TG(24:1(15Z)/18:3(6Z,9Z,12Z)/22:5(7Z,10Z,13Z,16Z,19Z))

Organism: Homo sapiens
Source: Harmonizome dataset HMDB Metabolites of Enzymes
Set type: metabolite
Association: protein-metabolite associations by manual literature curation
Measurement: association by literature curation

Genes (34):
- APOC3 (apolipoprotein C3)
- APOB (apolipoprotein B)
- PLB1 (phospholipase B1)
- MGLL (monoglyceride lipase)
- DGAT1 (diacylglycerol O-acyltransferase 1)
- APOA1 (apolipoprotein A1)
- MOGAT3 (monoacylglycerol O-acyltransferase 3)
- CD36 (CD36 molecule (CD36 blood group))
- CPT1B (carnitine palmitoyltransferase 1B)
- CPT1A (carnitine palmitoyltransferase 1A)
- LIPE (lipase E, hormone sensitive type)
- PNLIP (pancreatic lipase)
- LIPF (lipase F, gastric type)
- PNLIPRP1 (pancreatic lipase related protein 1)
- CETP (cholesteryl ester transfer protein)
- MOGAT2 (monoacylglycerol O-acyltransferase 2)
- LIPA (lipase A, lysosomal acid type)
- PNPLA3 (patatin like domain 3, 1-acylglycerol-3-phosphate O-acyltransferase)
- APOE (apolipoprotein E)
- SLC27A1 (solute carrier family 27 member 1)
- PNPLA4 (patatin like domain 4, phospholipase and triacylglycerol lipase)
- CPT2 (carnitine palmitoyltransferase 2)
- DGAT2 (diacylglycerol O-acyltransferase 2)
- LPL (lipoprotein lipase)
- P4HB (prolyl 4-hydroxylase subunit beta)
- CEL (carboxyl ester lipase)
- APOA5 (apolipoprotein A5)
- MOGAT1 (monoacylglycerol O-acyltransferase 1)
- MTTP (microsomal triglyceride transfer protein)
- LIPG (lipase G, endothelial type)
- PNLIPRP2 (pancreatic lipase related protein 2 (gene/pseudogene))
- CES1 (carboxylesterase 1)
- APOA4 (apolipoprotein A4)
- LIPC (lipase C, hepatic type)

Link: http://www.hmdb.ca/metabolites/HMDB52186
